Transcription factor: NCAPH2 (non-SMC condensin II complex subunit H2) (part 3 of 3)
Species: Homo sapiens
Database: TFLink, small- and large-scale evidence

Targets, continued:
JOSD1, RAB10, SLC44A1, PNPLA3, CLDN10, RNF146, EXOSC3, NTN4, NSMAF, DMPK, SRSF4, GTPBP1, ENPP1, VSIG2, CTNNAL1, CHCHD2, ZNF354C, RAPGEF1, ALG1, FZD5, MYO5A, BCAP29, DNMT1, TMEFF1, SLC35A5,
CHMP3, MTREX, ERI3, FANCA, PHKB, SLC9A8, NUP214, CACNB3, TIMM13, SWAP70, NEK8, STARD10, ARK2C, OSBPL2, ATP6V1G1, SNU13, GNAI2, RUNDC3B, CMTR1, IL17RD, MNT, GFAP, SPTY2D1, DMXL1, FOXK2,
GLS, MMP17, HCN2, NOL10, MORN4, CYTH1, ZNF672, NFKBIA, FASN, DDX46, FGFRL1, RRP8, TDH, ZC3HAV1, SLC35D1, CYSTM1, COMMD3-BMI1, PHF10, CHCHD10, H2AC25, PACSIN3, KCNJ3, CASC3, NFIC, ARL13B,
RAB11FIP5, OLFML2B, LRRC57, UBE2J2, PLEKHM3, RARS2, HMGA1, NR1H3, ARFGEF2, BRCA2, SMAD7, NUCB2, ESYT3, TMEM131, PINX1, PSME1, TMPO, QNG1, MRPL28, CHN1, JUN, PRR16, KREMEN2, ZNF385A, ZNF563,
ERCC6, PABPC4, MTERF4, KCNH6, TM6SF1, PTK2B, ZNF74, RHEB, APPL1, TMEM187, NFKBIZ, DUOX1, FAM171A1, DNAJC22, RHBDF2, PLA2G6, HROB, MAP2K7, EXO1, ZNF550, NYAP1, ZFPL1, CRABP1, MT1X, DAZAP2,
HDAC10, KIAA0825, SUPV3L1, ZBBX, RPS6KA1, RAC2, VRK2, RPS6KL1, MORN1, PCBP1, RPL31, UBTD1, YPEL5, GNL3, LHX4, YWHAB, VANGL1, UBE3C, GLUD1, GPR156, SCYL1, DPH1, AHCTF1, LRIG3, SNX19,
MOB4, ITPR2, AGK, PKDCC, CCDC194, DOK4, PSMB9, SPATA32, INPP5D, TWNK, RAB4A, ABCB4, TC2N, SEPTIN8, APOB, PGPEP1, CSPP1, PI4KA, WWOX, SOX10, DUSP3, FNIP1, MED12, EXD2, OPTN,
MRAP2, MEF2A, DLX2, CREB3, ANLN, CCDC71L, POLR2L, MAGI3, WSCD2, CNTNAP5, DCTPP1, DCAKD, ALDH4A1, ERCC1, POMT1, QARS1, DOCK7, PTMA, C3orf80, ACP2, ATXN2, SERGEF, USP25, RIMKLB, GRM4,
MAMSTR, F7, FLT3LG, ERO1A, ZFR2, CHCHD7, CTNNBL1, PLK2, FBXW2, UHMK1, KANSL3, FAM240C, ATP5IF1, DUS1L, SEMA5B, STK25, ZSCAN20, JKAMP, VPS29, PRKAG2, OTUB1, REPS1, RBM25, PRDM10, GLS2,
TMEM143, RAB27B, NRDE2, SNX11, TTF2, MSI1, TIMM8A, RASGRF1, ZNF710, OSTM1, ADORA2A, MRPL44, CRLS1, MRPL57, HDDC2, FNDC5, FAM13C, RPL23, SEC22C, CARMIL3, STAMBP, LAMP3, FBXO46, ARF6, RIMS4,
RASSF4, CD6, EPRS1, RGS12, DDB2, EMD, DNAH14, ESRP2, LBX2, ATL2, GSTK1, TRIM25, PXT1, FAM76B, C22orf46P, TMEM63B, CFAP251, TAC1, TMBIM1, KIF20B, GPI, NGLY1, PGLS, MLST8, MCRIP2,
TCF24, KLHL11, ATP12A, CPE, AREG, HSD11B1L, ABHD17B, DRAXIN, NKIRAS2, KAT5, TMEM51, LCP1, NTRK2, RFC1, SSNA1, MICAL3, NDUFV1, LRRN1, PHF20L1, PRKCSH, ACAD11, NDUFA8, AXIN1, SRCIN1, CALHM2,
CREB3L4, DYNC2I1, MIB2, CDC42SE1, CUL7, CCR10, SYT9, RALBP1, ATOX1, DCP1B, AK5, CPT1B, MLC1, PTGES2, LRP10, DHDDS, IFT81, NF2, AHSA1, DPYSL2, C12orf76, EPHX1, ANKDD1B, RIPOR1, CCNI2,
MESP1, UGP2, CALM1, MAP6, ANAPC13, TRIT1, MTG2, FKBP10, GREB1L, SMIM7, CAMTA2, EOLA2, RNF185, IVNS1ABP, EDIL3, MVK, EDRF1, MAN2B2, ZNF75D, CNOT7, TTLL7, ADD3, CACNA2D3, SYNGAP1, BNIP2,
DDX55, DUSP16, GGNBP2, PEF1, PRAG1, PGM2L1, SLX4, TMEM179B, CRB2, DOLPP1, PENK, NCS1, SMAD6, SYTL2, MYO1D, RALYL, WAC, HOXA4, PHTF2, PIGO, MED31, IDUA, ZRANB2, UPK3A, NAB1,
CXADR, NUMB, RAB11B, B3GAT2, RTL8A, NCOA3, ALS2, TBC1D2, PSMC6, CTF1, RCL1, RPA1, R3HDM4, WDR4, DLL1, KCNT1, FAM120B, NT5DC2, TFB2M, IMMP2L, RPP25L, MBD6, SMAD4, ZFP64, KCNK10,
RRP9, STK32C, PRKAB1, PACSIN2, TMEM176B, SLCO4C1, CERS2, TSC2, COL13A1, CCNT2, LRP5, SPAG6, PPID, PCNA, CFAP61, BCORL1, PHLDA1, KDELR1, ME1, CFAP221, ARRDC3, HK1, STK10, TMEM74, CAMSAP1,
C19orf53, SYPL1, DENND2D, SCAP, STX10, ADAMTS13, CFAP20DC, DLG1, BARX1, USP33, TOX4, GATA5, LARS2, RAB20, NIT2, DBN1, DDX39A, GTF3C4, ANK1, KCNK5, RRM2B, RAB37, VKORC1L1, ABHD4, OSER1,
ZBED4, ITGAV, PARN, GATD1, CFAP418, PDE10A, RUSF1, CPM, ZNF559, MED14, IQGAP2, SYT12, RNF24, RIOX1, CCT4, NCLN, VAPA, MOSPD2, ANO3, BROX, CCL28, CDV3, ATG16L2, GEMIN5, CXCL1,
PIEZO1, PRRC2B, BCKDK, ZNF655, TRIM46, MIEF1, GZF1, GAREM1, MARVELD2, YOD1, DOK6, EIF2B2, PGBD4, H2AC7, RYR3, CCDC66, DEXI, EPAS1, BNIP3L, PIH1D1, C9orf43, ATG9B, NSUN2, LIMS2, PLCL2,
DAB1, DDX56, PARP16, RPP21, PAPOLB, CDC7, GFRA2, ECT2, USP21, TTYH1, TNFRSF19, POU3F2, PAPSS1, SART1, DMC1, JAK1, MTFP1, MCM4, CASTOR3P, P4HA2, UNC5C, CYP1A1, PSIP1, COPS9, STXBP1,
AMER1, GABPB1, SESN3, RPS11, NHLRC1, RTEL1, CATSPERG, RHOT1, MAPK8, VRK1, SEMA4D, NLK, ARPC1B, EEF2, WWTR1, PHF11, MYO9B, KIF14, HOXA10, TMLHE, ACAT2, MFAP2, ANKRD30A, RBM3, ZNF583,
TRPT1, RPRD1B, PPT1, TRIM3, ZBTB48, POLM, INPP5K, MAG, CCDC25, KCNQ1, MLNR, PCYOX1, HBS1L, ZDHHC12, ADGB, PPIE, B3GNT4, KISS1R, LHFPL2, TRIM67, POLR2D, ZNF517, B4GALT2, RIOX2, PSMA7,
STEAP2, ZNF529, NUDT1, TTL, BANP, FOXP4, TCEA1, PTPRA, TSR3, PGM2, SPNS1, LPIN3, PIGA, SLC22A5, NELL2, THAP4, P2RX2, ATXN3, CCDC136, ARFRP1, TBC1D32, C16orf86, CNGA4, IQCC, CTBS,
PRPSAP2, TMEM185B, SHROOM3, B3GNT2, DKKL1, VSTM5, ZFYVE16, UBE2D4, DNAAF1, C19orf12, FHOD1, PJVK, DGKE, BMP7, BCL9L, IPO5, ALDOC, PITX1, DDX24, HDDC3, FNDC11, FLVCR1, SV2B, PLXDC2, HEY1,
IPO7, PPP1R3B, GJC1, ACSF3, GRB14, TBL2, CERS4, KIF11, UBE2L3, DLX6, UBIAD1, NSDHL, FBXO15, GPR37, GSK3A, MRPL37, CKAP5, RFC4, CUX2, COPS3, ZSWIM7, CIMAP1B, DIAPH2, YTHDF1, PTPRF,
PPM1N, MPC1L, M6PR, IRF1, ST3GAL3, PGGHG, TFDP2, WDR3, WDR55, GALNT12, CREB1, CFAP44, SLC25A37, NOTCH1, TRIM13, NMT1, TPMT, RPRD1A, SLC9A5, DOK1, GGA1, OLFM2, KRTAP5-5, KLHDC2, MPRIP,
SCRN1, TOM1, TEKT3, CHEK2, TADA2B, GBA1, PIGC, KIF5A, MIEF2, SUSD6, POU2F1, PAX1, IGSF9, SLC7A4, FMC1, ELAVL3, EAF2, DUSP8, ADGRL1, PTCH2, TRIM24, GARNL3, PARS2, ZKSCAN2, TAF6,
ALKBH5, MRPS9, MTMR12, GATD3B, NBPF9, ANP32B, ELL3, WDR26, SEMA6B, SNAP91, PPP1R1B, TCEAL3, ACTB, TMSB15A, C7orf25, NKX6-1, HIP1R, UBE2D3, NRG2, PLPPR1, PPP1R12C, GPR139, MAN2A2, CC2D1A, PIERCE2,
SLC31A2, HBM, NFKB2, FGF5, SEC24B, KLHL2, TP53BP1, VPS11, PRKAR2B, VTI1A, MANEAL, SNRK, GNPTG, HDAC2, ESD, TMX2, GALT, LRR1, GALC, MRPL45, ZNF596, NNT, FLNA, ITPR3, THUMPD3,
MFN2, NBPF12, CHST1, NAA20, GDF11, RAP2B, AP3S2, NEU1, WASF1, NSMF, RMC1, MAPK8IP3, CIDEA, LEFTY1, SGK1, SNAPC2, CITED1, ZW10, NIPSNAP2, POLN, SSBP2, C16orf95, SLC52A1, JUND, HDAC6,
ATP6V0A1, PLEKHG5, MRPL33, GLCCI1, DORIP1, TMEM91, TXN2, ZNF524, CDKN1C, MAD2L1BP, TRNP1, DNAAF3, H2BC15, RBM7, MARCHF9, EHD2, B4GALT4, SCMH1, TRIM8, DPP4, GULP1, KHK, FBXO11, GAL, TRIM11,
MEMO1, TSPAN2, KPNA6, REV1, HOXC9, GUK1, TIMM23, CUL9, SPINT2, DAP3, HAUS2, TVP23B, HLCS, SGSM2, MCPH1, POLA2, SPRY4, SARAF, KLF7, RPL15, C3orf38, PTPDC1, ACVR1B, SLIT1, NPY,
DUSP28, MIX23, C8orf44, CMC2, TECPR1, DUSP6, TICRR, SRSF1, COA7, RNF40, NECAB3, PITX2, TMEM254, ARID5A, LPCAT4, DENND5A, DNAJB14, HPCAL1, ELOC, GEM, SCAMP4, THTPA, PHF7, SPAG1, RNF157,
C16orf46, FGF19, ZDHHC14, AMDHD2, PRTG, SHLD2, AHCYL1, ROPN1L, DHX40, ERICH6, GGPS1, DCK, MANBA, NFYB, CSPG5, KLHL8, TRMT6, EYA1, PTCH1, ZSWIM8, CXorf38, COX19, FNBP4, SOCS3, ETFDH,
C22orf39, LRRC7, SPATA1, C4orf33, SECISBP2, H2BC4, PIGH, PRKAA2, PPM1H, BRK1, PPP1R1A, SPSB3, PRR5, TMEM201, GTF2E2, NEK5, BLTP2, DSTN, EFS, TGFBRAP1, ZNF436, CRB3, TMEM9, DUSP9, PIF1,
TP53INP2, LIMS1, TP53I13, URGCP-MRPS24, CHEK1, CDK5RAP1, CADM1, ZBTB39, PPP1R8, CHRDL1, ZNF689, MRPL18, PANK4, SMNDC1, JRKL, STK11, GABRQ, FMNL1, SUB1, ZNRF3, YDJC, MAGI1, TDP1, WNT10A, CCDC42,
XRCC2, SLC67A1, PFN4, STIP1, SSBP4, KCNJ5-AS1, UACA, THAP7, NDUFB3, KGD4, HFM1, MZT2B, PRKD2, BRAT1, ARRDC1, INTS5, CIRSR, DNPH1, CENPS, ASXL2, INPP5B, AARD, ZNF16, AP1G1, MYO15B,
CITED2, MRPL9, FBL, RPUSD2, ABT1, PLEKHA2, SMPD2, DNAJA4, SPOP, MYO15A, FGFR1, FOXA1, PRXL2C, GANAB, AVPR1A, SEPHS1, SEZ6L2, PATL2, SLF2, CEP57L1, ELOVL7, HEXIM1, GIT2, SPR, CCNC,
CASP2, RHEBL1, C17orf75, KCNAB1, PUS7L, SLC35F3, CYRIB, TMEM176A, SCNN1A, FKBP15, TIMP2, NAGS, LY6K, CAMK4, RELL1, SEC61A2, CHRNA5, KCNAB3, TRPM6, SMIM10L2A, TRBJ2-7, MIR9-1HG, NTRK1, ZFYVE21, SLC26A10P,
DCAF12, ASXL1, SLC38A4, XRCC1, MCCC2, AARS1, ADRB1, DNTTIP1, TBX1, NPRL2, ADCY3, GSDME, MPHOSPH6, PLCB3, CHERP, SLC25A13, YME1L1, CPAP, ARHGAP42, KCTD9, TYW5, NXPE3, C17orf113, ZFP91-CNTF, LYPLA1,
TSPEAR, KMT2D, TMEM169, HIPK1, ANKDD1A, PPM1M, BSG, CCDC85C, LY6H, BAZ2A, MFNG, GNAZ, DDX11, POLR3K, FAM3A, YKT6, ASCC1, VENTX, ACBD4, ZCCHC24, SMARCAD1, RNF115, CLIC4, CDK14, KIAA1614,
BLVRB, TTLL5, NCOA7, PLCXD1, SREBF1, ATG13, BSN, RPL29, SLCO2A1, CLPSL2, RPL27A, GALNT14, KCTD17, SPA17, DHRS13, FBXO42, KIAA1217, LYNX1, MOB3C, SLC25A43, CHST11, SNX9, PGAP1, DENND1C, AGA,
PRDX4, IRGQ, NMUR1, COX4I2, TMEM138, STMN1, PDE7A, ODR4, TRPC1, PLAGL1, DPM2, RMDN1, TIFA, TUBA4A, KCNA4, LACTB2, FBXO30, TROAP, DPF2, ACTMAP, MATCAP1, RBM6, MTCH1, SRCAP, RPL21,
SAAL1, ANO2, ARHGEF26, SLC35D3, PGAP3, IKBIP, ITGB4, DNLZ, MICALL1, PAXX, TBX4, MAP4K1, RANBP17, TAOK3, SUGCT, PRR15, ACTL6B, RAP2C, AKAP7, BCL7A, MT1F, CHMP4B, LSM2, ZNF778, IL4R,
STOML1, RNF187, RMND1, SPRTN, MAGEF1, CMTM4, MAP3K21, WDR18, KIF21A, GAD1, ZNF281, YBEY, DCHS2, NT5E, RTN3, RANGRF, XPA, SPIRE2, WNT2, DIPK1A, SOD1, ARMC3, CDCP1, MED20, TIMCC,
ZNF146, ANAPC11, PAPLN, HAGH, RAB33B, ZFYVE28, TPST2, LPCAT3, CES2, PEX11B, FAM162A, HES5, TRAK1, FGR, CLK2, TOP3A, CTPS2, CLN6, ACER3, LTB4R, ECSIT, VPS45, MTR, RSPO1, SOS2,
RESF1, IKBKB, MICALL2, SLC25A40, CDKL3, ITGA5, WIF1, EHHADH, RBPJ, TLE5, HMGCS1, ARL2-SNX15, ZNF428, RFX1, TBC1D22A, COMMD7, ANKRD54, CPT2, ELF1, CMTM3, TRAF7, UNC5B, DYNC1H1, ZNF106, KLF6,
SRXN1, THBS3, ENPP5, SLC8A2, TET3, CHMP6, TOP2A, TMEM62, TBC1D2B, TMEM135, ACOX1, CSGALNACT2, PARD3, DALRD3, MIMS1, SMTNL2, CBX3, TTPA, PEPD, RAB2A, POGLUT3, HNRNPA2B1, NPL, SLC25A3, CYP26A1,
MTFR2, PDZD2, P3H4, PCOLCE, TMEM132B, RIMS2, CERS3, FBXL5, GTPBP8, SLC12A5, SNAI2, LRRC9, L2HGDH, ARMC8, PTGER4, DCTN5, PNMA2, COBL, FBXO5, BCL2L1, STK31, FAM222A, RAB12, FOXO6, TMEM108,
VAMP8, TRPV3, HP1BP3, SFSWAP, ANKRD20A4P, EN1, NECTIN2, KPNA1, RNF220, TIMM17A, DIRAS2, PPP1R15B, FYN, PET117, CCDC8, GIT1, IMPA2, MARS2, HSP90AB1, SLC25A23, ADRA1B, ANKRD12, ZNF688, TP53TG5, TTLL3,
ARMC5, RANBP1, ADGRL4, LEMD1, TRIM7, TIMP1, BMP8A, KIAA0586, ERP29, MYO10, OST4, APTX, APC, RUNX1T1, LMCD1, ZNF184, CARD19, SRRD, PGP, MAOA, HNRNPUL1, TRIP10, AGL, PTH1R, ZNF391,
TMEM132A, DGCR6L, ARRDC4, BLTP3A, OGDH, COL24A1, POLE3, USP35, C11orf96, SKIC3, PIGN, NOL4, NTF3, TMEM52, GPALPP1, DYNLT1, ZKSCAN7, TBXA2R, HSPG2, GRAMD2A, MLXIP, ARHGEF7, PFAS, C19orf25, UBE2C,
TLL1, APPL2, SVOP, SENP8, NOVA2, DDOST, PDS5B, SLC26A6, FAM222B, MORN5, ZBTB17, EPPK1, FKRP, POFUT1, GPT2, WIZ, ZNF318, C8orf82, SREK1, KLHDC8B, CHRNA3, LOC400499, FAM149A, AKAP1, ANKRD39,
STARD5, HAS3, TMTC4, ZIC5, STX4, HSD17B6, MEIOB, ELOVL1, MIMS2, TMEM255B, DDB1, NUF2, CFAP92, HNRNPUL2, USP12, RAB3D, BCDIN3D, SLC43A2, SLC39A14, CAT, PLEKHB1, GNA13, IQCK, LAMA5, SV2A,
MAP3K10, ALDH2, NKPD1, UPF1, RFX5, MBTPS1, DAPK2, DTX3L, VASH2, ITPA, NADK2, PSMG3, EHMT2, MCM8, CFAP276, PDLIM1, DNAJA3, SMIM1, TAFAZZIN, CCM2, CAPN10, CRLF3, RASA4, ATF4, PRDM11,
PFDN4, LONRF3, ARRB1, ANKRD40, PRELID1, MMP25, NTF4, RAE1, CFAP263, ZNF544, UBE2R2, QTGAL, GNA11, SS18L2, CAMKMT, POLD2, SH3GLB1, EML2, NUP58, MAPK11, VPS16, SDK1, RRAS2, PEX11G, CLBA1,
AP1M1, TEPSIN, LSM4, ICMT, BCL7C, TMEM198, TLX3, FBXL13, HACD3, SH3RF3, ZNF569, HDAC5, NDRG4, FBN3, TSPAN17, RASGRP1, TMEM214, COG1, PACSIN1, CT62, MPHOSPH10, HYOU1, BORCS5, NLRX1, GALR2,
LCLAT1, SPIN4, SLC35E2B, TMEM158, ZNF839, ANKRD33B, ZNF526, ANKMY1, FBXO4, RIPPLY3, TPK1, FBXO43, EEF1D, FADS6, THAP12, UNC13B, MAN1B1, RBKS, RGN, PDHA1, QKI, CSNK2A2, FUBP1, LRIG2, PPP1R13L,
KDM5B, SH3GL1, NDUFC2-KCTD14, CHADL, DCLK2, ZNF697, CA2, PEX3, CDC42BPB, TMEM14B, METRN, HSF4, PABPC4L, PRKCG, MCOLN1, LACTB, PIGZ, CLXN, APEX1, RCC1L, SDE2, COPS7A, PARP9, PTBP3, CABYR,
MIOS, C10orf53, ZNF764, TBL1X, CARM1, SCP2, KLRG1, MYO7A, ZNF266, NELFB, GAMT, CSRP1, PLEKHF2, PRDX5, DNAH10, SLIRP-OT1, HSPA4L, CDKL5, RBFOX2, BICDL2, MACROH2A1, BMPER, SSH2, TOX3, RAB3GAP2,
RNF217, GPR161, SLC11A2, FIGNL1, CNBP, CIT, CRABP2, MYO3A, SOBP, DENND4A, UBXN2B, RABEP2, QRICH2, TSG101, GRK3, TGFB3, PHF8, TSHZ3, PLIN3, LRRC28, WRNIP1, H2AC20, ZNF234, BLOC1S5-TXNDC5, FAM149B1,
AKAP8L, DDX54, H2BC11, BRD7, MAD2L2, SLC27A3, PYDC1, SFR1, GPAA1, ITFG1, CCPG1, ATG7, ACAD8, TVP23C, C1QL4, CHFR, C11orf68, HSP90B1, NOL9, PLIN2, HOXA3, SRPK1, WTAP, LDB1, NR2C1,
RECQL4, CCDC91, PARM1, TRIOBP, FAM167A, CD99L2, NEK1, RFX2, MATK, LANCL2, IFRD1, MUC5B, ZFP90, RBMS1, CRACD, RHOBTB2, SEPTIN3, SGO1, IFITM5, TAF4, PLPPR3, USP34, SLC36A1, ZNF594, ATP13A2,
CRAT, H4C1, AKAP11, ARHGAP40, EOGT, TTLL12, MLLT1, LRRC37B, RGL2, EPS15L1, SPATA4, SNUPN, PAK6, KCNA1, SEPTIN2, JMJD7, TMEM145, NSD3, WWP2, HDHD5, EBAG9, CRYZL1, TSPAN11, USP20, DNAH8,
SIDT1, SEC14L5, FBXL19, SHE, C1orf167, RNF31, TMEM163, TRABD2A, GRK6, HSF1, DGKD, PPP1R37, ARL5B, DKK3, VDAC2, PPP1CB, RAD9A, FOXO1, MED18, NME9, CNOT4, CDS2, NCBP2AS2, USP22, UHRF1,
TOB2, MAP3K9, POLR3C, YES1, RNPEP, ARVCF, DSTYK, SEMA4C, AXL, CYP24A1, PSMD12, IER2, SEC61B, ECHDC2, LCA5L, PCOLCE2, WDR83OS, KIF26B, LRSAM1, EIF3G, BCL11A, KCNS1, ITGA3, ZMYND10, KCNA5,
SCAMP2, C6orf141, NEDD4L, TEX9, CHPF, ABCC9, NAA10, FBXL20, HINT2, SOX13, REEP3, STN1, CDC40, ARPC4-TTLL3, QDPR, ASIC1, RPS6KA5, TXNDC17, ZNF302, ALG9, PIP5K1B, PAK2, MRPL49, TMEM41B, ERC2,
PPARD, LRP8, P4HA3, HADHA, MAPKAP1, NUDT2, GNPNAT1, ZBTB12, ZNF747, IFT52, TSPO, TOX, FMR1, CACTIN, PLAAT5, NEFM, DRC4, SLC25A32, KIF2C, POLE2, KDM1B, CDK10, MSLN, DYM, DPP9,
TMEM168, HPS3, TTC7B, TLK1, SOCS5, PPP2R2A, TMEM200B, PPP2CB, TMEM79, ANAPC16, CCDC110, SHMT1, ZBTB3, GABPA, KCNE3, SLC25A20, LUZP1, ACSL6, PDK1, HS3ST4, SYS1, MYOM2, DPP8, BBIP1, RABGGTB,
ZCCHC4, ALKBH2, LDHAL6A, DAGLB, SEPTIN10, PTGER3, CASKIN2, USP37, BTAF1, IGFL4, KBTBD8, EIF2B5, C1orf74, CLIP1, NDUFB1, MOCOS, ZNF292, LDLRAD3, CNOT9, C1QL1, MUTYH, RSPH6A, ZNF511-PRAP1, DAW1, MEIG1,
BAHCC1, ALDH18A1, STXBP5L, IGF2, RTL5, NAA35, GOLGA7B, LAMC3, LBHD1, FAM3B, C2CD5, EIF1AD, PYROXD1, KRTCAP2, GSS, IRX4, SERINC3, MAGOH, CRYBG2, MYL6B, INTU, AIG1, SPRYD7, WDR17, TBXAS1,
ASPG, STX17, ARHGEF11, TACO1, F8, DIP2B, UGDH, ZNF687, NDRG2, GPRC5B, TTLL6, LRRC75A, VPS4B, ZNF775, UNK, ENTPD4, CECR2, MTHFD1, AMIGO1, VAPB, KLF16, PGK1, EN2, ADGRB2, HMOX2,
TRIP4, SHANK3, CYTH2, RAB7A, DDX25, SPNS2, ADAM22, CCDC148, UTP18, JPH3, FAF1, ENOPH1, PCK2, AGO3, MED13, ZNF10, MFGE8, TTC19, KLK10, ISG15, SLC43A1, ZNF846, SOCS4, SEMA4A, CHAF1B,
BAG6, CA9, TLCD3A, AHNAK2, ATP5MG, H3C15, MAP3K20, PLCH2, PPP3CA, C18orf54, CFAP206, KCNQ5, RASGRF2, JMY, ADGRF3, MIA3, CLCN4, STAT1, SLC35F6, TMTC2, EP300, GNB4, PGM1, DELE1, C2CD2,
SMIM26, SRSF11, LPGAT1, RASL11A, LYST, STARD7, SLC4A4, TCP11L2, SYCE2, IL1RAPL2, GCNT1, PSEN1, B3GALT6, MEAK7, C6orf47, C3orf85, REN, HSPA9, GEMIN4, UBE2N, FUT8, MEN1, RHOA, RBFOX3, NIBAN3,
CYFIP2, HADHB, AK6, SNRNP70, TAF1D, SPX, TEDC2, RCAN1, TRIO, RNLS, CCNE2, LRP1, TMEM150A, CBR1, ZNF567, ZNF251, ATAD2, PRPF40B, RAB8A, ZBTB42, ASB1, IGF1R, DLK2, SPON2, AMOTL1,
CENPL, TMEM105, CAMLG, BTG3, CLASRP, EYA4, MAFF, ERBIN, PITPNC1, VMA21, CASTOR1, KANK1, TRAPPC14, PROSER2, SRSF9, SLC45A4, ZAR1L, CNOT6, ATP5F1C, THAP1, ADAM17, THSD4, FERMT3, ZSCAN21, ZBTB8B,
NRP1, NFRKB, ZPR1, ANP32A, CAD, TLE4, MND1, RNF121, USP4, DNASE2, TIMM21, ASH2L, REXO1, RUSC2, GAS1, ESPNL, SHISAL2B, DDX50, SLC1A5, TEX30, CYTH3, EBF1, ABI3, HNRNPA0, RMND5B,
GNS, CREB5, COXFA4L2, METRNL, KMT2B, KIF22, CBX7, TPRN, ARID3B, ADGRE3, PKP4, SAMD4A, MRPL40, URGCP, NEDD4, RARA, HSD17B12, PCGF5, TTC34, PARL, RIMOC1, GRIA2, LINGO1, CCDC14, TENT4A,
RENBP, OAZ3, SP2, VSIR, LIN52, RBM20, NDUFA13, OPN3, TGDS, COPS8, SEH1L, PIM1, RMP64, GALNT2, DEGS1, SVIP, ZNF487, FANCB, FPGT, EXTL3, PABPC1L, TIMELESS, PAX6, TATDN2, PDIA6,
UNG, ADAM10, SYT8, SH2D5, TNFRSF12A, MYH14, SLC27A4, NACC2, CPLX3, UBR4, ZNF185, ROMO1, SV2C, IMPDH1, ANTXR1, PTGES3L, CDC16, CD164, NUCLEOLIN, JADE1, FBXL16, SHISA4, HERC6, IQCE, HNRNPK,
FAM53A, UPK3BL1, CHRDL2, SLC25A36, GPN3, SLC7A5, ARRB2, RTL8B, GDAP1, PTPN5, ABI2, DENND4C, LMO7, PPARGC1B, PSMB2, FGGY, ZNF841, TIGD4, SOCS6, BAALC, GTF3C6, TMIE, ACOT13, TIPARP, FAM221A,
TCF20, RPL39, PIN1, SHOX2, MOB3A, LCORL, TFAP4, DLL4, SLC6A11, THAP3, HPS5, IL11, BTD, AUP1, GPR153, ANKRD20A8P, RAPGEF3, APCDD1, LRCH1, POP1, DSC2, LETMD1, NIT1, RPS5, KLF11,
TOLLIP, CCDC9, ALG6, PHF12, TGIF2-RAB5IF, SRD5A1, PPP6C, TAMM41, GLP1R, CYB5R5, NT5C3A, PAXBP1, ERO1B, RHOT2, FAS, TUBE1, FAM174B, TTC12, CTNNA2, DPH6, OPA1, HMGN3, COL9A3, TBC1D14, COMP,
SRM, ERP44, BCOR, UCP2, BMI1, BOD1, AP3D1, NCAPD2, KHSRP, ASTN2, LTV1, PRUNE2, LIN9, ERMARD, ZSCAN9, INAFM2, GDF1, ACTR5, ZNF589, PDE3A, CAMK1D, HCFC1R1, TNFRSF14, TMEM185A, SHISA5,
POM121C, EIF4A2, UHRF2, DEPDC1B, RRP1, FTCD, STUB1, CCDC59, PMAIP1, SNTA1, PTK7, ANGEL2, ZNF160, MAPKAPK5, SNX24, MBD1, PTGR2, AKAP3, PARD3B, GJD2, EPDR1, STK38L, FBLN7, ZNF335, ZHX2,
CCDC12, ASAH1, CABP4, TRIM32, PRIM1, ARFIP2, CCDC68, HELLS, CAST, GFRA1, SINHCAF, PARP8, BRSK1, TMED3, MRPS6, FAM117B, KRAS, ANHX, LRRC24, PAX8, SPCS3, HTT, DEUP1, RMI2, IGDCC4,
NFAT5, ASAP1, THEM4, PCDHAC1, SCAMP1, GINS4, EEPD1, ZNF821, MFF, C2orf81, MAST3, HGFAC, ILF3, ING5, SPAG16, VARS2, SYNM, GFOD2, C10orf143, CCBE1, SCRIB, RNF216, DENND1A, FBXO28, ZNF746,
SLC35B3, MTMR1, TIMM50, SOX9, ADAD1, PPP2R3B, MLPH, MRM1, MACIR, CNTD1, EXOC5, PIAS4, UBOX5, KARS1, MIER1, JAK3, MCEE, NOG, STC2, TASP1, HNRNPH1, FTSJ3, PAIP2, ZSWIM2, CCNG2,
TIPIN, PIERCE1, ACO2, NABP2, MPHOSPH8, RETREG2, PRPF40A, PIGV, SYNGR2, GLIS2, CDC34, HENMT1, NPFFR1, PSME3IP1, ELMOD1, CD63, PPP4C, SLC17A7, GNAT2, SLC25A6, RNF32, LDHA, ZFR, SUCLA2, ZSCAN12,
WDR73, KCNH1, LRRC34, MRPL2, ST3GAL4, SMIM8, PDK3, COX6B2, MIPOL1, NME4, TRMT9B, HDGF, TNNI2, ABHD16A, NUB1, PPP1R2B, SCARF2, GAA, NDUFAF3, P3H3, PPP1R16A, PTPRD, BCAS4, NR5A2, COQ8A,
LRTOMT, PLD6, ALDH16A1, CNIH2, PARP2, SF3B6, NDOR1, MXI1, TFAP2A, NPM1, VPS26C, FBXO7, PTGFR, CARS2, ZNF343, CDC42, ISLR2, COA5, APOLD1, COG2, ZNF490, IGSF22, XPC, B3GAT3, NR1D2,
SLC6A7, OCEL1, RNF111, KIF12, PLXND1, AZIN2, A1BG, UTP4, AKIRIN1, NRSN2, DNAJC7, ATP6AP1, RPL8, RGS6, SPEG, ARHGAP33, LIMK1, GDPD1, NAV2, ADAM23, EME2, KIAA1671, ZNF420, RPS6, ARMC9,
CHMP4C, CDYL, ANKRD52, MFSD11, CACHD1, FABP5, RCHY1, HIRIP3, AKAP12, BZW1, COL8A2, PTK6, APBB2, KLHL25, CFAP45, GBX1, BCAR3, ANKRD37, TBX6, BAX, SAMD13, PFKFB4, ICE2, GABARAP, ATRIP,
SERTAD2, CNPY2, ALG13, TMEM120B, DDN, ZFP36L1, EIF3M, NPAS3, KCNA2, SLC33A1, TAF7L, PDAP1, EXOG, SORBS3, RPS8, PHACTR3, NRF1, SGCE, CTXN1, ATP6V0E2, RPL18A, GMEB1, PIGQ, CFD, FOXD3,
CLEC2L, STAC, TXNDC12, NPAT, RAB40C, VPS26B, DTNBP1, SMC2, NKTR, TTC13, ENOSF1, NUP153, MROH6, COX18, MAPK12, CCDC97, NCAN, H3C1, EDC4, UBAP2L, HCRTR1, FAU, F2RL1, MYH11, DERL2,
CCDC24, RGS3, IFT25, SH3BP1, CIPC, FUZ, SIX1, NSD2, C1orf53, SPCS2, MLH1, ZBED5, TMEM129, INIP, LHFPL6, ATL3, PODXL2, CHAMP1, FEM1B, STRN, RBSN, SEMA6A, CSRP2, YAF2, EVC,
PXYLP1, DNAJC27, ZNF473, PSD2, STXBP6, C18orf32, SNX1, SEMA6C, POLR3H, BIRC2, ZMAT3, PA2G4, RNF145, SETD1B, HOXC10, HSPB6, ATRN, LYRM2, TMEM259, VPS51, UBE2K, MPG, EZH2, SLC26A5, DCAF16,
GOLGA2, GFY, ZFP1, EI24, SRI, PYCR2, SH3PXD2A, WNT9B, ZNF514, GPR180, NOTUM, MMP23B, TNNI3K, ALKBH7, ZNF358, EFNA1, RBM26, ZNF70, TK1, DRG2, SPIDR, BLOC1S3, SMAP2, KIF1B, SCN8A,
ANKRD36, OAS3, IL17REL, UNC45A, EPB41L1, RAI1, HOMER3, LMO2, AGBL2, GRM7, SLC45A1, MINDY4, SLC39A8, INSRR, CENPX, PPP1R3G, UCHL5, TTC6, CHD9, YTHDC1, FNIP2, CDC25C, PSMD14, ARSJ, SLC6A15,
FH, VEGFB, SLC40A1, DUSP10, SOS1, NPHS1, BID, SLC34A2, JOSD2, OGDHL, ZNF582, ZNF445, TADA3, NPC2, ITPRIP, FAM181B, TSN, CTSA, SPRED2, SLMAP, YTHDC2, ZC3H7B, AFMID, JMJD6, ZFC3H1,
NDRG3, HECTD2, SMARCA2, CYP51A1, ZNF555, ACOT7, U2SURP, WDR76, TMEM184B, CACNG7, CCDC17, ARHGAP4, ATE1, SEMA4B, CHRNA7, TLN2, FXYD6, HERPUD1, GRIPAP1, MUC1, LNPEP, PARD6A, WSB1, ACVR1C, GCC1,
BLMH, SHD, AIRIM, NUP160, WSB2, VRTN, HOMEZ, PLAAT3, NICN1, TEX38, MAT2A, MRPL3, LRP12, RNF11, PTPN4, NUBP2, SERBP1, ZZZ3, ARHGAP28, EMC9, BRD4, KAZALD1, CBX4, TMEM256-PLSCR3, SLC18B1,
SMC5, VRK3, NTAQ1, EPB41L4A, PPP1R2, RBM11, COQ7, PTPRJ, ACTN4, SAXO5, KRT10, RACGAP1, CCT5, SIK3, NUDT17, TRIP13, ME3, NAGPA, COPS7B, GCDH, CACNA2D2, PMF1, CPQ, SND1, DCUN1D3,
BRSK2, CCDC144A, FBXO25, EHBP1L1, KCTD7, UBA52, GARRE1, CMBL, MAK16, RNASEH2C, RBBP8, SHC2, NBPF1, CACNA1C, GTF2F1, CDK19, BARX2, GALNT13, CCDC18, TMEM178B, RPS20, UNC5A, GLCE, USP27X, PRMT9,
AKR1D1, PHLDB3, ENTREP3, SERPINB1, PKP3, BFAR, PCDH7, CATSPERD, TMEM150C, TSLIG1, ENKUR, MYLK, SLC6A2, YPEL1, BCAT1, BCL2L13, POLR2I, F2RL3, SORL1, SYNGR4, ROR1, FOS, B4GALNT4, PIP4K2A, KIRREL1,
GXYLT1, TXN, MORC3, HEXB, SDF2L1, PHYH, PNKD, CKAP4, AP4E1, SPATA6, CALU, ACVR2A, JARID2, RBM42, P4HTM, TSHR, ZNF721, PPM1J, DEK, VMA12, SLC16A1, ACHE, TUT4, HNRNPDL, ZNF197,
TMEM9B, STK38, CDC42EP3, TGFB2, NOL12, GALE, ATXN7L1, USP3, ARPIN, ZNF219, NUDT19, TTPAL, EFHD1, PPP4R1, FASTK, WFDC3, HS3ST1, PVALB, PSMB3, THOC5, SLC39A10, UFD1, SPACA6, MYCBP2, GPS1,
SLAIN1, ZFAND1, MCM5, VAV1, FBXO48, PREPL, CMTM7, CCNB1, SENP6, PPIC, ADORA1, ISG20L2, KLHL17, KHNYN, TOP1, CHMP1B, TBC1D4, MTIF3, CENPT, SLC25A16, KCP, PHF24, STIM2, SLC25A10, NANOS3,
CPSF4, ADAD2, DHRS12, PTPRZ1, ZNF616, CC2D1B, SLC39A9, RRP12, RAB1B, NISCH, SUSD1, FUOM, MMP14, THNSL1, COBLL1, UVSSA, DSP, ZIC2, SLC47A2, PCNX2, TUBB4B, NKAIN1, MYOCD, PPP2CA, ASPA,
PTGS2, PSMB4, USP47, INTS13, CHIT1, COL19A1, XKR4, TKT, FARP2, HERPUD2, ACO1, MITF, TRAPPC6A, ARHGDIA, PLEKHH3, GCA, PHF21B, RAB40B, SYN3, TTC38, SAE1, DHRSX, KLLN, BICD1, KANSL2,
LRRK2, NDUFA7, RBBP9, FNDC4, TCF25, MTRF1L, CARHSP1, RGS11, EPB41L5, NFS1, FANCE, DLD, RGS17, HLA-DMA, SULT4A1, RPL19, TRADD, HYI, SERPINB6, TINF2, MBNL3, ID4, NCOA2, URB1, RTN4R,
WASHC2A, NTNG1, FRMD6, WIPI2, BTRC, NME3, GART, ANAPC7, NUP188, POLR2H, DBI, ANXA2, ST6GAL1, KCTD15, USP6, HDLBP, DNAJC8, RUNX3, PRSS16, CKS2, SRD5A3, HSPE1-MOB4, RPGR, INPP4A, LYSMD2,
COIL, ZNHIT3, RCN3, SCT, LRRC8A, MERTK, OTUD3, FECH, SLC66A2, CCDC7, TIMM29, CD99, PLGRKT, LIMA1, NBPF14, KLHL12, FSTL3, FIZ1, WDR43, SOWAHC, LRP3, PPP1R3D, IQGAP3, GASK1A, TBC1D31,
DHX32, UCHL3, CYP27A1, PROSER1, MAFK, GTF2A2, TNK2, BRD3OS, PCSK4, NCAPG2, TDRKH, ZBTB8A, ADSS1, ZBTB10, GPSM2, NDST3, QRICH1, ILDR2, CHRNA4, BNC2, HMGN2, FLI1, IKZF3, CFAP97, TK2,
HACL2, MPP3, AGRN, BRPF3, RINT1, XPO1, MMD, DNAJC14, ACKR2, DACT3, TANGO6, CXCL2, BTF3L4, YIPF6, SLC35H1, SZT2, TBC1D10B, ACOXL, NRXN1, AKR7A2, AGO1, COLGALT1, NPTXR, MRPS12, SPIN1,
GFER, SNF8, PMEPA1, RPN1, CUL4A, ORMDL1, YPEL3, SLC15A4, ZMYM4, CACNG2, COL18A1, RDH10, RABL2A, MRFAP1, NRP2, ST3GAL5, LTAP1, SACK1G, CISD2, CNOT12, RP9, ADAMTS1, TRAM2, FOXJ2, DDX1,
RBL2, SNAPC1, EIF3H, HINFP, TXNDC5, DNAI4, GTF2H2C, ZNF471, PLSCR3, HRK, AP5Z1, USP5, EMX1, ETFRF1, TUBB2A, SSX2IP, LAGE3, ST14, HOXA13, ZCRB1, PEDS1, NR2E1, CYB561, HSPA1A, SPICE1,
TGFBR3L, SACK1B, LTA4H, NMNAT1, RBM48, GPX3, DGAT2, MAIP1, SPPL2B, DIRAS1, SS18L1, CCAR2, KAT2A, CRISPLD1, RNF212, EIF3J, TRIM4, SIGMAR1, DSE, RRBP1, ING1, UQCR11, FDFT1, HIF1AN, ZNF200,
ASPDH, APLP2, MTURN, TRIM36, MEIOC, LYRM1, PASK, RNFT1, FBXO24, ANKEF1, SLC71A3P, RFX3, FANCG, RWDD1, PYCR1, KAT6B, DDHD2, FGD6, TRIM28, ECI2, CCT2, GET1, HERC3, ERMP1, FRMD5,
ZNFX1, TYMS, EIF2B3, HAPLN1, PHC2, RAB5A, ENTPD5, SYCP2, TMEM161A, CFAP96, C9orf85, HOXB9, SH3RF1, TLNRD1, HAUS5, INSYN1, SH3BGRL3, ENPP3, PTPN2, EPHA7, SLC41A1, NMRK1, DNAI3, STRBP, HACD4,
CAPZA1, TRIB2, PWWP3A, ELP2, WWP1, H2AZ2, TCIRG1, PSME2, TGM2, SSH3, NFE2L3, CGN, PROK2, LIAT1, GRAMD1C, PCBP3, CALB2, TIMP3, YLPM1, TREX1, RNF123, MEIS1, KCMF1, LRATD1, NLGN2,
LOXL4, KIF3C, UBE2I, FBXO21, CNOT3, PAQR8, CACNB2, NOB1, ERFE, GLI1, NCK2, NARS2, FAHD2A, ACTR6, SPAG7, ANKMY2, CCDC39, SALL3, RAB11FIP2, PIGW, TMEM232, VSNL1, CELF4, SLC9A6, ZNF623,
ARHGEF19, ZMYM3, CHRNB4, GLOD4, SRPRB, ELAPOR2, PPM1K, TEX264, CEP164, HSPA4, OSTF1, ECH1, ST7L, SEC22A, SLC25A45, MAPK9, NTMT1, MGA, LRRC20, KIRREL2, DDX19B, COL14A1, HDAC9, LRRC1, MTRR,
VPS33A, KDR, PCLAF, PANK3, HBP1, ZNF319, CERS5, HCFC1, LYL1, STMN3, RELN, ADGRA2, RCE1, TF, ELK1, TEFM, CR1, PARD6B, SMG7, RASAL1, ST8SIA1, HAUS4, LAMB1, ARSK, PRKCE,
FRMPD1, DVL1, GGH, ZMIZ2, ZBTB34, RIMS3, MSANTD4, ADM, PGBD2, MEX3C, TMEM127, CEBPB, ZDHHC16, NEMP2, NR3C2, MTSS1, CBX6, RAB26, SORCS3, AJM1, C9, MED12L, MSL1, PMEL, RBM15,
ARHGAP5, CYB5A, MAP3K6, AKR1B1, STIL, CCT3, ECPAS, TMEM260, BAHD1, ITIH5, TES, FMN1, LTBP3, USE1, LRRC38, PRSS56, CLASP2, STOX2, RAD23B, SYT17, THRA, FABP3, BBOF1, SLC1A4, ZNF704,
DCAF13, REXO2, JUP, SIPA1L1, SMIM10, PLEKHA7, PPM1L, SUSD5, POLR2F, LEPROT, GNG12, DNAJB11, TNRC6B, CEP20, GPHN, EFNA3, ZNF449, ARF1, DVL2, ADPRS, CDH11, TRMT1L, MIS18BP1, ZNF532, TUBGCP6,
ODF2, TAP2, PRR35, FOXL2NB, MAP1B, SRC, MRPS14, FTL, FAAP20, ATPAF1, RBBP5, EXOC3L4, ROBO2, PSMD11, TASOR2, SMURF1, PRKCD, EHD4, TM9SF3, HAPLN2, MIA2, PFKP, AP4B1, MRPL12, USP13,
PPP1CA, ACTR10, GALK1, ATP1B3, UAP1L1, SYAP1, CEP170, HGS, RC3H2, ATP6V1E2, PHKG2, PGAM5, POP5, RAB28, GPD1L, BAP1, USP49, PLPBP, SMCHD1, ETV4, SON, RETREG1, DEF8, PARP3, PLAA,
GRIN3B, LYSMD3, ASPHD2, TRAM1, MYSM1, RUNDC1, EPG5, LSM1, SAFB, EIF4A3, MAPRE1, RUNDC3A, CSAD, EVA1A, EGFR, STX18, ZNF816, TRAPPC8, ROCK1, SPRY2, GOLGA8A, EIPR1, PKIA, ZGPAT, UBL7,
CHMP2B, AMDHD1, DOCK10, SATB1, ZNF543, PTPN18, ST20, RFPL2, SELENOF, GLRX3, TWF1, BAG3, TSPAN14, UNC119, G0S2, RPS26, GPR107, HOXD1, CNDP2, KCNK2, CACUL1, ITPR1, FAM217B, HSPD1, RAD18,
NIPAL1, TGS1, ADIPOR1, RBM17, TNRC18, CNOT8, FEV, NFIA, UBE2F-SCLY, MORC4, CENPI, TYK2, RAB6B, RGPD8, ADSL, AARSD1, GSTO1, PIGP, CAMK1, HAP1, ATP7B, STK26, EIF1AX, EDF1, NFYC,
CMYA5, ERLIN1, CYBC1, CDHR5, ATXN7, MAP1LC3B, GCC2, METAP1D, HOXB8, WDR86, CYRIA, TRUB1, RAP1GAP2, GRIN2B, ASB13, STK4, RBM4B, SPIN3, ZBTB20, DNM3, MKI67, ZBTB35, TONSL, NIPA1, NEK7,
PHF6, USB1, TMEM164, ACD, ST6GALNAC3, CENPC, UBE2L6, MTMR9, F11R, SLC66A1, VEZT, ZNF395, CNKSR2, WDR47, RPL17-C18orf32, REXO4, SLC4A8, NCDN, ARFGAP2, ZBTB9, ANKRD35, CHST6, TMEM69, ALG2, TMEM63C,
IL1R1, G6PD, PTPN13, MSRB1, CYP20A1, ZNF181, ACYP1, RAD21, PODNL1, MTHFSD, LRWD1, TPGS1, ETV6, ERMAP, EHBP1, LMNTD2, MARCHF11, SDCBP, TRAPPC9, CHST3, NUDT18, SMAGP, DOCK8, CALR, DAZL,
SENP1, RNF175, ITGB3BP, ZFPM1, TMEM250, RETREG3, CLK3, ZSCAN18, TMEM86B, FOXP2, ZNF260, POMP, ZNF646, PRIMPOL, ITM2B, ZNF263, ORC6, KCNJ10, CORO1C, HEG1, NTM, CHST13, EPHA4, GNL3L, ESRRB,
EIF3L, CSK, BRPF1, MICAL2, METTL8, WHRN, LRRFIP2, NDUFS8, RBM22, ZNF768, PLK5, CTIF, ZYX, FAM114A2, SYNGR3, L1CAM, SPTB, ZC3H10, ROBO1, PSMD5, MAP4, ARF4, ZNF333, AGBL3, B4GALT5,
ELK4, GAS2L1, RHPN2, SLC5A6, HARS2, ISG20, ZEB1, FAM76A, VMAC, TEN1, ELP1, CBL, ZNF322, FZD4, GPAT4, BICC1, POMGNT2, RHCE, TEX56P, DNAJC13, NVL, NDUFC1, MAP2K2, LRRC56, PROM1,
SLC29A3, DOT1L, KCNC1, CPSF3, OSBPL5, RNF224, RABL2B, PRRT2, ZCCHC18, SEL1L, APPBP2, CDK4, PGBD1, DKK1, CNNM2, APMAP, NAA50, G2E3, ATAD3A, LRRC37A3, CASKIN1, CTC1, ARL4C, ASAP2, MAML3,
C12orf57, NAPA, SIM2, MAP2K5, LSM12, ZNF460, SLC35F5, TICAM1, API5
